Disease: Sleep Apnea Syndromes
Species: Homo sapiens
Database: DisGeNET, all sources
UMLS: C0037315
Class: Disease or Syndrome

Score 0.3 or more (2):
- P4HTM (prolyl 4-hydroxylase, transmembrane)
- BCHE (butyrylcholinesterase)

Score 0.1 to 0.3 (53):
- S100B (S100 calcium binding protein B)
- AHDC1 (AT-hook DNA binding motif containing 1)
- GSN (gelsolin)
- BRAF (B-Raf proto-oncogene, serine/threonine kinase)
- RUNX2 (RUNX family transcription factor 2)
- COL3A1 (collagen type III alpha 1 chain)
- COL4A1 (collagen type IV alpha 1 chain)
- CTNNB1 (catenin beta 1)
- DCTN1 (dynactin subunit 1)
- FGFR3 (fibroblast growth factor receptor 3)
- FGFR2 (fibroblast growth factor receptor 2)
- GABRG2 (gamma-aminobutyric acid type A receptor subunit gamma2)
- GRIN2A (glutamate ionotropic receptor NMDA type subunit 2A)
- SNHG14 (small nucleolar RNA host gene 14)
- LAMB2 (laminin subunit beta 2)
- LTBP3 (latent transforming growth factor beta binding protein 3)
- MAP6 (microtubule associated protein 6)
- NDN (necdin, MAGE family member)
- NEFH (neurofilament heavy chain)
- PRPH (peripherin)
- PTCH1 (patched 1)
- RPS6KA3 (ribosomal protein S6 kinase A3)
- SNRPN (small nuclear ribonucleoprotein polypeptide N)
- SOD1 (superoxide dismutase 1)
- SYT1 (synaptotagmin 1)
- TCF4 (transcription factor 4)
- TSPYL1 (TSPY like 1)
- TWIST1 (twist family bHLH transcription factor 1)
- MKRN3 (makorin ring finger protein 3)
- USP7 (ubiquitin specific peptidase 7)
- COLQ (collagen like tail subunit of asymmetric acetylcholinesterase)
- PEX11B (peroxisomal biogenesis factor 11 beta)
- HERC2 (HECT and RLD domain containing E3 ubiquitin protein ligase 2)
- AIP (AHR interacting HSP90 co-chaperone)
- GNE (glucosamine (UDP-N-acetyl)-2-epimerase/N-acetylmannosamine kinase)
- MKRN3-AS1 (MKRN3 antisense RNA 1)
- RAI1 (retinoic acid induced 1)
- NPAP1 (nuclear pore associated protein 1)
- SRPX2 (sushi repeat containing protein X-linked 2)
- LARP7 (La ribonucleoprotein 7, transcriptional regulator)
- MAGEL2 (MAGE family member L2)
- CPAP (centrosome assembly and centriole elongation protein)
- GNPTAB (N-acetylglucosamine-1-phosphate transferase subunits alpha and beta)
- SLC52A2 (solute carrier family 52 member 2)
- WDR26 (WD repeat domain 26)
- GPR101 (G protein-coupled receptor 101)
- SLC52A3 (solute carrier family 52 member 3)
- PWAR1 (Prader Willi/Angelman region RNA 1)
- ASXL1 (ASXL transcriptional regulator 1)
- FLCN (folliculin)
- SNORD115-1 (small nucleolar RNA, C/D box 115-1)
- PWRN1 (Prader-Willi region non-protein coding RNA 1)
- SNORD116-1 (small nucleolar RNA, C/D box 116-1)

Score below 0.1, mostly text-mined (93):
APOE, HCRT, LEP, EPO, ACE, FMR1, ACP3, IL6, REG3A, PTGS2, REN, TSPAN31, SLC2A1, ASAP2, PHOX2B, MRPS30, PAPOLA, PDAP1, TUSC2, CD274, ASAP1, NANS, MTPAP, AGT, AMPD1,
APOA2, APP, ARR3, CASR, CD34, ERCC8, CRP, CSH1, CSH2, CST3, CXADR, CYP1A2, CYP2J2, DES, CFD, DMD, GCG, GLP1R, HMOX2, HSPA9, IDS, IGF1, LEPR, LGALS3, MXD1,
MECP2, NR3C2, PMP22, PRKAR1A, PSG5, PTEN, S100A8, SLC6A4, SPG7, CDKL5, VCL, VEGFA, TRPV1, VWF, ZFP36, PER3, ADIPOQ, RECQL4, ADAMTS3, ADAMTS2, CLOCK, NR1I3, TRIM13, CYSLTR1, POLR1G,
RRS1, PART1, SACS, REM1, ZBTB7A, ENOSF1, LRRC4, FTO, EHMT1, PPP1R2C, NLRP3, C1orf52, HCCAT5, MIR452, NPS, CXADRP1, PTLS, ZGLP1
